Organism: Homo sapiens
Source: miEAA, GO Annotations indirect mature

microRNAs (86):
hsa-miR-377-5p hsa-miR-216b-3p hsa-miR-101-3p hsa-miR-1292-3p hsa-miR-4722-5p hsa-miR-6500-3p hsa-miR-4768-3p hsa-miR-4496 hsa-miR-4635 hsa-miR-455-3p hsa-miR-99b-5p hsa-miR-631 hsa-miR-103b hsa-miR-6808-5p hsa-miR-4776-5p hsa-miR-1910-3p hsa-miR-890 hsa-miR-192-5p hsa-miR-940 hsa-miR-4738-3p hsa-miR-376b-3p hsa-miR-582-5p hsa-miR-92b-3p hsa-miR-6806-3p hsa-miR-363-3p
hsa-miR-4524b-5p hsa-miR-4649-3p hsa-miR-497-5p hsa-miR-4452 hsa-miR-339-5p hsa-miR-25-3p hsa-miR-3614-5p hsa-miR-1827 hsa-miR-15a-5p hsa-miR-335-5p hsa-miR-6856-5p hsa-miR-4535 hsa-miR-942-5p hsa-miR-2467-3p hsa-miR-6893-5p hsa-miR-203a-5p hsa-miR-34b-3p hsa-miR-3661 hsa-miR-1294 hsa-miR-650 hsa-miR-711 hsa-miR-6758-5p hsa-miR-4257 hsa-miR-6134 hsa-miR-15b-5p
hsa-miR-3612 hsa-miR-424-5p hsa-miR-215-5p hsa-miR-7854-3p hsa-miR-1303 hsa-miR-8485 hsa-miR-6511a-5p hsa-miR-603 hsa-miR-146b-5p hsa-miR-93-5p hsa-miR-6838-5p hsa-miR-7703 hsa-miR-4325 hsa-miR-6848-3p hsa-miR-183-3p hsa-miR-26b-5p hsa-miR-646 hsa-miR-92a-3p hsa-miR-6499-3p hsa-miR-32-5p hsa-miR-16-5p hsa-miR-4524a-5p hsa-miR-376a-3p hsa-miR-423-3p hsa-miR-367-3p
hsa-miR-127-5p hsa-miR-6086 hsa-miR-10a-5p hsa-miR-6516-5p hsa-miR-3928-5p hsa-miR-6843-3p hsa-miR-103a-3p hsa-miR-195-5p hsa-miR-1-3p hsa-miR-503-5p hsa-miR-1247-3p

microRNA set: negative regulation of non-canonical Wnt signaling pathway (GO:2000051)
